Endothelial Cell Peripheral Blood Human
Homo sapiens, Enrichr library CellMarker 2024

Set type: marker genes of a cell type
Resource: http://bio-bigdata.hrbmu.edu.cn/CellMarker/

Genes (9):
CD34, CDH5, KDR, MCAM, PECAM1, PROM1, PTPRC, SELE, VWF
